Organism: Homo sapiens
Source: Enrichr
Each entry lists genes whose proteins contain a domain or belong to a family.

## NAD binding 6
Genes: DUOX1, DUOX2, NOX4, NOX5, CYBB, NOX1, NOX3

## 14-3-3
Genes: YWHAG, YWHAE, YWHAB, YWHAQ, SFN, YWHAZ, YWHAH

## FGGY C
Genes: GK5, GK3, FGGY, GK, GK2, XYLB

## FGGY N
Genes: GK3, GK5, FGGY, GK, SHPK, GK2, XYLB

## Motile Sperm
Genes: VAPA, VAPB, MOSPD3, MOSPD2, MOSPD1

## FerB
Genes: FER1L4, FER1L6, FER1L5, MYOF, DYSF, OTOF

## EFG C
Genes: GFM2, GFM1, EFL1, GUF1, EEF2, EFTUD2

## Flavodoxin 1
Genes: MTRR, POR, NOS3, TYW1, NOS1, NOS2, TYW1B, NDOR1

## FAD binding 6
Genes: CYB5R3, CYB5R2, CYB5R4, CYB5R5, CYB5R1

## Glyco hydro 47
Genes: EDEM1, EDEM2, EDEM3, MAN1B1, MAN1C1, MAN1A2, MAN1A1

## Gal Lectin
Genes: EVA1C, ADGRL1, PKD1L2, ADGRL2, ADGRL3

## YTH
Genes: YTHDF1, YTHDF2, YTHDF3, YTHDC1, YTHDC2

## Recep L domain
Genes: INSR, INSRR, ERBB4, ERBB2, ERBB3, EGFR, IGF1R

## Furin-like
Genes: INSR, INSRR, ERBB4, ERBB2, ERBB3, EGFR, IGF1R

## CIDE-N
Genes: DFFB, DFFA, CIDEB, CIDEC, CIDEA

## zf-HIT
Genes: ZNHIT1, ZNHIT3, ZNHIT2, DDX59, ZNHIT6, INO80B

## zf-MIZ
Genes: PIAS4, ZMIZ1, ZMIZ2, PIAS1, PIAS3, PIAS2

## FerI
Genes: FER1L4, FER1L6, MYOF, DYSF, OTOF

## GTP EFTU D3
Genes: EEF1A2, TUFM, EEF1A1, HBS1L, EEF1A1P5, GSPT2, GSPT1

## PH BEACH
Genes: LRBA, NBEAL1, NBEAL2, NBEA, WDFY3, LYST

## VHP
Genes: ABLIM1, ABLIM2, SVIL, DMTN, ABLIM3, AVIL, VILL, VIL1

## DUF1041
Genes: CADPS2, UNC13C, UNC13A, UNC13B, CADPS

## Scramblase
Genes: PLSCR2, PLSCR1, PLSCR4, PLSCR3, PLSCR5

## Glyco hydro 1
Genes: KL, KLB, LCT, LCTL, GBA3

## Glyco hydro 38C
Genes: MAN2A2, MAN2C1, MAN2B2, MAN2A1, MAN2B1

## Glyco hydro 38N
Genes: MAN2A2, MAN2C1, MAN2B2, MAN2A1, MAN2B1

## Ferritin
Genes: FTHL17, FTMT, FTH1, FTH1P19, FTL

## GF recep IV
Genes: ERBB4, ERBB2, ERBB3, PCSK6, EGFR, PCSK5

## EpoR lig-bind
Genes: CRLF1, GHR, PRLR, MPL, EPOR

## GDNF
Genes: GFRAL, GAS1, GFRA2, GFRA1, GFRA4, GFRA3

## Yip1
Genes: YIPF1, YIPF2, YIPF4, YIPF5, YIPF6, YIPF7

## Occludin ELL
Genes: OCLN, ELL, MARVELD2, ELL2, ELL3, OCEL1

## Ephrin
Genes: EFNA2, EFNB3, EFNA1, EFNB2, EFNA4, EFNA3, EFNB1, EFNA5

## Hexokinase 1
Genes: HKDC1, HK1, HK3, HK2, GCK

## Hexokinase 2
Genes: HKDC1, HK1, HK3, HK2, GCK

## Abhydrolase 6
Genes: ABHD11, PPME1, EPHX3, ABHD14B, ABHD14A

## Alpha-mann mid
Genes: MAN2A2, MAN2C1, MAN2B2, MAN2A1, MAN2B1

## SIX1 SD
Genes: ANHX, SIX5, SIX6, SIX3, SIX4, SIX1, SIX2

## Proteasome A N
Genes: PSMA6, PSMA7, PSMA4, PSMA5, PSMA2, PSMA3, PSMA1, PSMA8

## SPARC Ca bdg
Genes: SPARC, SPOCK3, SMOC2, SMOC1, SPOCK1, SPOCK2, SPARCL1


Collection: Pfam Domains 2019
